Organism: Homo sapiens
Source: Enrichr library DSigDB
Set type: genes related to a drug: targets, kinase assay hits, perturbation signatures and literature links
Resource: http://tanlab.ucdenver.edu/DSigDB/DSigDBv1.0/

Genes (182):
AATF, ABCA1, ABCG2, ABHD14B, ACHE, ACKR5, ACSM3, AGT, AIFM1, APP, ASPA, ATF6, ATP8A2, ATXN2, AURKB, BAX, BCL2, BCL2L1, BECN1, BLM, CA3, CASP3, CASP7, CASP8, CASP9,
CBFB, CBX8, CCL4L2, CCNB1, CD34, CD4, CD44, CD86, CDC25C, CDH2, CDK1, CDK2, CDK4, CDKN2A, CDT1, CEACAM1, CEBPZ, CFB, CSPG4, CXXC1, CYCS, CYLD, CYP1A2, CYP2C19, CYP2D6,
CYP3A4, DDR2, DECR1, DIABLO, DNTT, DUSP8, EGF, EGFR, EHMT2, ELF3, ENDOG, EPHB2, ERBB2, ERC2, EREG, ESR1, F3, FASLG, FGF13, FOXO3, GAPDH, GCG, GFAP, GINS1, GJA1,
GLI2, GNAI1, GPX1, H2AX, HEBP1, HK1, HMOX1, HSPA4, HSPA5, HSPB2, IDE, IFNA1, IGFBP1, IL10, IL2, IL24, IL27, IL4, IL6, INS, IRF6, ISYNA1, JAG1, KDR, KMT2A,
LDHA, LTF, MAP1LC3A, MAP3K1, MAPK3, MAPK8, MAPT, MCL1, MEN1, MMP2, MMP9, MPP2, MPRIP, MTOR, MYC, NFKB1, NFKB2, NSG1, NUP62, ONECUT2, OPTN, P2RY2, PAK3, PANX1, PARP2,
PAX3, PCNA, PGP, PHETA1, PLA2G4A, PLXNA3, POLD4, POLK, POTEF, PPARG, PRDX2, PRRT2, PTK2B, RBP3, RECQL, RGS12, RHO, RIPK1, RNASEH2A, ROS1, RUNX1, RUNX2, SCARNA5, SELL, SETD2,
SLC25A16, SLC25A20, SLC7A1, SNRPN, SOD1, SPARC, STAT1, STAT3, STXBP1, SYBU, TACR2, TAOK1, TDP1, THRB, TIMM8A, TJP1, TLR4, TLR9, TNF, TNFRSF10B, TNFSF10, TP53, TRAF3, TRAPPC9, TSC1,
TUBE1, USP1, VDR, VEGFA, VIM, WDTC1, XIAP

Gene list: PROPIDIUM BOSS
